Organism: Mus musculus
Source: Mouse Genome Informatics, Mammalian Phenotype annotations of single-gene genotypes

Genes whose perturbation gives this phenotype (1):
- Pgap1 (post-GPI attachment to proteins 1): Pgap1<oto>/Pgap1<oto> PMID:10529425

Further genes annotated to more specific terms (1):
Ccm2

Phenotype: small forehead
presence of an abnormally small forehead
Identifier: MP:0030043
Synonyms: decreased forehead size; reduced forehead size
Parent terms: is a abnormal forehead size
Child terms with annotated genes: short forehead (1)
